Organism: Drosophila melanogaster
Source: FlyBase gene groups

Members (14):
Phyhd1, JMJD4, AlkB, HSPBAP1, Tet, CG14331, CG4036, CG2211, Tmlh, Plod, Asph, CG6144, CG30053, JMJD7

Gene group: Unclassified 2-oxoglutarate-dependent dioxygenases (OXRPMO2O-U)
Identifier: FBgg0001041
Parent terms: subgroup of 2-oxoglutarate-dependent dioxygenases (OXRPMO2O)
